Organism: Candida parapsilosis CDC317
Source: Gene Ontology annotations
Aspect: molecular function
Evidence codes: ISM sequence model

Genes annotated directly (3):
- tA(UGC)1: enables, ISM PMID:9023104
- tA(UGC)2: enables, ISM PMID:9023104
- tA(UGC)3mt: enables, ISM PMID:9023104

GO term: GCA codon-amino acid adaptor activity
A triplet codon-amino acid adaptor activity that recognizes a GCA codon.
Identifier: GO:0033455
Parent terms: is a triplet codon-amino acid adaptor activity
